Organism: Caenorhabditis elegans
Source: Alliance of Genome Resources disease annotations
Further genes annotated only to more specific terms: 429
Evidence codes: IEA electronic annotation

Associated genes (1):
- ftn-2 (Ferritin): implicated via orthology, IEA based on FTL (Hsa)

Disease: basal ganglia disease
A brain disease that is characterized by dysfunctional movement, located in basal ganglia that has material basis in diseased components of the basal ganglia and associated neural circuits.
Identifier: DOID:679
Synonyms: basal ganglia diseases; Basal Ganglia Disorder; basal ganglia disorders; Extrapyramidal Disorder; Extrapyramidal Disorders; Lenticulostriate Disorder
Parent terms: is a brain disease
Child terms with annotated genes: biotin-responsive basal ganglia disease (3); basal ganglia calcification (17); syndromic X-linked intellectual disability 5 (1); Parkinsonism (281); childhood-onset dystonia with optic atrophy and basal ganglia abnormalities (2); Waisman syndrome (1); basal ganglia cerebrovascular disease (1); Gilles de la Tourette syndrome (4); Huntington's disease (92); pantothenate kinase-associated neurodegeneration (2); multiple system atrophy (11); progressive supranuclear palsy (4); Wilson disease (13); Dystonia Musculorum Deformans (6); frontotemporal dementia (43)
